# abnormal response to transplant

Organism: Mus musculus (genes given as human orthologs)
Source: Harmonizome dataset MPO Gene-Phenotype Associations
Set type: phenotype
Association: gene-phenotype associations from phenotyping studies of knockout mice
Measurement: association by various assays depending on phenotype

anomaly in the body's reaction to the grafting of organs, tissues, or cells taken from the same individual for another area of the body or from another individual (Mammalian Phenotype Ontology, MP_0005671)

Genes (51):
BTLA CACNB4 CCL17 CCR1 CCR4 CCR5 CD200R1 CD276 CD28 CD40 CD8A CX3CR1 CXCR3 CYTIP FGF7 FGL2 FLT3LG FOXN1 GIMAP1-GIMAP5 HLA-DQB1 IFNG IFNGR1 IL10 IL13 IL2
IL2RB INPP5D INS KIT KITLG LILRB4 MAP3K14 MAP7 MERTK NOS2 PDCD1 PRKCD PRKDC RAG2 SASH3 SUCNR1 TCF12 TLR5 TNF TNFRSF13C TNFRSF14 TNFRSF8 TNFSF13B TNFSF14 TNFSF8
ZBTB7A

Link: http://www.informatics.jax.org/searches/Phat.cgi?id=MP:0005671
